microRNA set: regulation of insulin secretion involved in cellular response to glucose stimulus (GO:0061178)
Species: Rattus norvegicus
Database: miEAA, GO Annotations indirect mature

microRNAs (1):
- rno-miR-21-5p
